hydrolase activity, hydrolyzing O-glycosyl compounds (GO:0004553)
Mus musculus, miEAA, GO Annotations indirect mature

microRNAs (2):
mmu-miR-19b-3p, mmu-miR-9-5p
